Gene list: HP_ENLARGED_SYLVIAN_CISTERN
Species: Homo sapiens
Database: MSigDB 2026.2.Hs, Human Phenotype Ontology
Description: Enlarged sylvian cistern. An increase in size of the subarachnoid space associated with the lateral cerebral sulcus (Sylvian fissure). [https://orcid.org/0000-0002-0736-9199]
Exact source: HP:0100952

Members (6):
- AFG2B (AAA ATPase AFG2B)
- GCDH (glutaryl-CoA dehydrogenase)
- PGAP1 (post-GPI attachment to proteins inositol deacylase 1)
- RAB3GAP1 (RAB3 GTPase activating protein catalytic subunit 1)
- RAB3GAP2 (RAB3 GTPase activating non-catalytic protein subunit 2)
- RBSN (rabenosyn, RAB effector)
